Organism: Schizosaccharomyces pombe
Source: Gene Ontology annotations
Aspect: molecular function
Evidence codes: IMP mutant phenotype

Genes annotated directly (1):
- ght5 (plasma membrane high-affinity glucose/fructose:proton symporter Ght5): enables, IMP (part of cellular response to glucose starvation; part of D-glucose import across plasma membrane) PMID:25411338

GO term: high-affinity D-glucose transmembrane transporter activity
Enables the transfer of D-glucose from one side of a membrane to the other. In high-affinity transport the transporter is able to bind the solute even if it is only present at very low concentrations.
Identifier: GO:0140108
Synonyms: high-affinity glucose transmembrane transporter activity
Parent terms: is a D-glucose transmembrane transporter activity
